Myeloid cell, Pancreas, Pancreatic Ductal Adenocarcinoma
Homo sapiens, CellMarker 2.0

Cell Ontology: CL:0000763
Papers: Single-cell RNA-seq highlights intra-tumoral heterogeneity and malignant progression in pancreatic ductal adenocarcinoma. Cell research 2019 (PMID 31273297)
Tissue: Pancreas
Condition: Pancreatic Ductal Adenocarcinoma

Marker genes (2):
- CD68 (CD68 molecule): experiment (PMID 31273297)
- FCER1G (Fc epsilon receptor Ig): experiment (PMID 31273297)
